3-Methylglutaconic aciduria type 3
Homo sapiens, DisGeNET, all sources

UMLS: C0574084
Class: Disease or Syndrome

Score 0.3 or more (2):
- OPA3 (outer mitochondrial membrane lipid metabolism regulator OPA3)
- MICOS13 (mitochondrial contact site and cristae organizing system subunit 13)

Score below 0.1, mostly text-mined (10):
- TIMM8A (translocase of inner mitochondrial membrane 8A)
- DMPK (DM1 protein kinase)
- FXN (frataxin)
- OPA1 (OPA1 mitochondrial dynamin like GTPase)
- SPG7 (SPG7 matrix AAA peptidase subunit, paraplegin)
- TAFAZZIN (tafazzin, phospholipid-lysophospholipid transacylase)
- ATRN (attractin)
- MFN2 (mitofusin 2)
- KIF1B (kinesin family member 1B)
- SERAC1 (serine active site containing 1)
